Disease: Autosomal dominant Charcot-Marie-Tooth disease type 2Z
Species: Homo sapiens
Database: Orphanet rare diseases and associated genes
Description: A rare autosomal dominant hereditary axonal motor and sensory neuropathy characterized by early onset of generalized hypotonia and weakness, or later onset of distal lower limb muscle weakness and atrophy, cramps, and sensory impairment. Weakness and atrophy progress in an asymmetric fashion to involve also the proximal and upper limbs in the course of the disease. Additional features are pyramidal signs like increased muscle tone and extensor plantar reflexes, as well as learning difficulties.
Identifier: ORPHA:466768
Parent terms: is a Autosomal dominant Charcot-Marie-Tooth disease type 2

Associated genes (1):
- MORC2 (MORC family CW-type zinc finger 2): disease-causing germline mutation(s), PMID:26497905
